Organism: Xenopus tropicalis
Source: Alliance of Genome Resources disease annotations
Evidence codes: IEA electronic annotation

Associated genes (1):
- rbsn (rabenosyn, RAB effector): implicated via orthology, IEA based on RBSN (Hsa)

Disease: Kariminejad neurodevelopmental syndrome
An autosomal recessive intellectual developmental disorder characterized by global developmental delay with delayed walking by a few years, speech delay, and impaired intellectual development that has material basis in homozygous mutation in the RBSN gene on chromosome 3p25.
Identifier: DOID:0061158
Synonyms: KAREVS; KARIMINEJAD-REVERSADE NEURODEVELOPMENTAL SYNDROME
Parent terms: is a autosomal recessive intellectual developmental disorder
